MP_DECREASED_FEMORAL_COMPACT_BONE_AREA
Mus musculus, MSigDB 2026.2.Mm, Mammalian Phenotype Ontology

reduction in the total amount of cross-sectional area of compact bone tissue in the femur

Exact source: MP:0021182

Members (5):
- Wnt16 (WNT family member 16)
- Ppib (peptidylprolyl isomerase B)
- Klf10 (Kruppel-like transcription factor 10)
- Son (Son DNA binding protein)
- Esr1 (estrogen receptor 1 (alpha))
